activin A complex (GO:0043509)
Mus musculus, miEAA, GO Annotations indirect mature

microRNAs (3):
- mmu-miR-1264-3p
- mmu-miR-30a-5p
- mmu-miR-503-5p
